# interleukin-9 binding

Organism: Canis lupus familiaris
Source: Gene Ontology annotations
Aspect: molecular function
Evidence codes: IBA biological aspect of ancestor; IEA electronic annotation

Binding to interleukin-9.

Genes annotated directly (1):
- IL9R (interleukin 9 receptor): enables, IBA; IEA

Identifier: GO:0019983
Synonyms: IL-9 binding
Parent terms: is a growth factor binding; is a cytokine binding
